# replication-born double-strand break repair via sister chromatid exchange

Organism: Bos taurus
Source: Gene Ontology annotations
Aspect: biological process
Evidence codes: IBA biological aspect of ancestor

The repair of a replication-born double-strand DNA break in which the DNA molecule is repaired using the homologous sequence of the sister chromatid which serves as a template to repair the breaks.

Genes annotated directly (2):
- NIPBL (NIPBL cohesin loading factor): involved in, IBA
- RAD21 (RAD21 cohesin complex component): involved in, IBA

Identifier: GO:1990414
Synonyms: replication-born DSB repair by SCE
Parent terms: is a double-strand break repair via homologous recombination
